Organism: Canis lupus familiaris
Source: Gene Ontology annotations
Aspect: molecular function
Evidence codes: IEA electronic annotation

Genes annotated directly (1):
- SLC25A35 (solute carrier family 25 member 35): enables, IEA

GO term: phosphoenolpyruvate transmembrane transporter activity
Enables the transfer of a phosphoenolpyruvate from one side of a membrane to the other.
Identifier: GO:0089721
Parent terms: is a monocarboxylic acid transmembrane transporter activity; is a organophosphate ester transmembrane transporter activity
